# protein O-acetylglucosaminyltransferase activity (GO:0097363)

Organism: Rattus norvegicus
Source: miEAA, GO Annotations indirect mature

microRNAs (1):
- rno-miR-290
